Brain_Saigusa05_40genes
Homo sapiens, GeneSigDB

Table 2. Most frequently gained and/or lost clones *Alterations were defined by log2 ratio thresholds of 0.4 and ?0.4 for copy-number gain and loss  respectively. Using this threshold  we generated a frequency table. In this table  the 20 most frequently gained and lost clones are shown  ordered according to chromosomal positions.

Tissue: Brain
Study organism: Human
Platform: Custom cDNA Array
Source paper: PMID 16232199, Table21

Genes (27):
- ABCG2 (ATP binding cassette subfamily G member 2 (JR blood group))
- AFP (alpha fetoprotein)
- AR (androgen receptor)
- BMI1 (BMI1 proto-oncogene, polycomb ring finger)
- BRAF (B-Raf proto-oncogene, serine/threonine kinase)
- BRCA2 (BRCA2 DNA repair associated)
- CDK5 (cyclin dependent kinase 5)
- EGFR (epidermal growth factor receptor)
- ETV5 (ETS variant transcription factor 5)
- FGF5 (fibroblast growth factor 5)
- FGF9 (fibroblast growth factor 9)
- FLT1 (fms related receptor tyrosine kinase 1)
- FLT3 (fms related receptor tyrosine kinase 3)
- IGFBP1 (insulin like growth factor binding protein 1)
- IL6 (interleukin 6)
- KLF12 (KLF transcription factor 12)
- MAGEA2 (MAGE family member A2)
- MBIP (MAP3K12 binding inhibitory protein 1)
- MCF2 (MCF.2 cell line derived transforming sequence)
- MET (MET proto-oncogene, receptor tyrosine kinase)
- MTAP (methylthioadenosine phosphorylase)
- PCDH15 (protocadherin related 15)
- PGR (progesterone receptor)
- PIBF1 (progesterone immunomodulatory binding factor 1)
- PMS2 (PMS1 homolog 2, mismatch repair system component)
- RB1 (RB transcriptional corepressor 1)
- TAX1BP1 (Tax1 binding protein 1)
